Organism: Canis lupus familiaris
Source: Gene Ontology annotations
Aspect: molecular function
Evidence codes: IBA biological aspect of ancestor; IEA electronic annotation; ISS sequence or structural similarity

Genes annotated directly (4):
- GAL: enables, ISS
- GALR2: enables, IEA; IBA
- GALR3: enables, IEA; IBA
- LOC106559928 (uncharacterized LOC106559928): enables, IEA; IBA

Genes annotated directly: enables, IBA (4):
CYSLTR1, CYSLTR2, MCHR2, RXFP3

GO term: galanin receptor activity
Combining with galanin to initiate a change in cell activity.
Identifier: GO:0004966
Parent terms: is a neuropeptide receptor activity
